Organism: Homo sapiens
Source: miEAA, GO Annotations indirect mature

microRNAs (174):
hsa-miR-6515-3p, hsa-miR-3689c, hsa-miR-6781-5p, hsa-miR-485-5p, hsa-miR-185-3p, hsa-miR-199a-5p, hsa-miR-579-3p, hsa-miR-3613-3p, hsa-miR-6771-3p, hsa-miR-4284, hsa-miR-4756-5p, hsa-miR-4711-5p, hsa-miR-4779, hsa-miR-335-5p, hsa-miR-7154-3p, hsa-miR-3614-5p, hsa-miR-4433a-3p, hsa-let-7b-5p, hsa-miR-149-3p, hsa-miR-19a-3p, hsa-miR-650, hsa-miR-6127, hsa-miR-6806-3p, hsa-miR-4704-3p, hsa-miR-6779-5p,
hsa-miR-4264, hsa-miR-7106-5p, hsa-miR-92a-3p, hsa-miR-92b-3p, hsa-let-7d-5p, hsa-miR-4257, hsa-miR-4478, hsa-miR-4510, hsa-miR-892b, hsa-miR-4797-3p, hsa-miR-5001-5p, hsa-miR-1260a, hsa-let-7f-5p, hsa-miR-92a-2-5p, hsa-let-7c-5p, hsa-miR-549a-3p, hsa-miR-564, hsa-miR-197-3p, hsa-miR-4717-5p, hsa-miR-30d-5p, hsa-miR-3937, hsa-miR-202-3p, hsa-miR-1827, hsa-miR-548ah-5p, hsa-miR-6799-5p,
hsa-miR-4725-3p, hsa-miR-1910-3p, hsa-miR-4505, hsa-miR-7160-3p, hsa-miR-1260b, hsa-miR-664b-3p, hsa-miR-4753-3p, hsa-miR-1249-5p, hsa-miR-501-5p, hsa-miR-3612, hsa-miR-4747-5p, hsa-miR-6511a-5p, hsa-miR-3929, hsa-miR-1234-3p, hsa-miR-127-5p, hsa-miR-335-3p, hsa-miR-510-5p, hsa-miR-124-3p, hsa-miR-6783-5p, hsa-miR-7160-5p, hsa-miR-3609, hsa-miR-1321, hsa-miR-512-5p, hsa-miR-186-5p, hsa-miR-6130,
hsa-miR-340-5p, hsa-miR-150-5p, hsa-let-7e-5p, hsa-let-7a-5p, hsa-miR-3928-5p, hsa-miR-7854-3p, hsa-miR-6134, hsa-miR-5696, hsa-miR-4498, hsa-miR-5690, hsa-miR-98-5p, hsa-miR-1273h-5p, hsa-miR-6086, hsa-miR-6516-5p, hsa-miR-4283, hsa-miR-4753-5p, hsa-miR-4768-3p, hsa-miR-375-3p, hsa-miR-215-5p, hsa-let-7g-5p, hsa-miR-3689a-3p, hsa-miR-4739, hsa-miR-6809-3p, hsa-miR-4695-5p, hsa-miR-6768-3p,
hsa-miR-6129, hsa-miR-1236-3p, hsa-miR-1233-5p, hsa-miR-324-3p, hsa-miR-548c-3p, hsa-miR-6797-5p, hsa-miR-4489, hsa-miR-24-3p, hsa-let-7i-5p, hsa-miR-3121-5p, hsa-miR-4768-5p, hsa-miR-4512, hsa-miR-2909, hsa-miR-32-5p, hsa-miR-3689b-3p, hsa-miR-6780b-5p, hsa-miR-96-5p, hsa-miR-6840-3p, hsa-miR-4684-5p, hsa-miR-3164, hsa-miR-6872-5p, hsa-miR-3130-3p, hsa-miR-3119, hsa-miR-4458, hsa-miR-4492,
hsa-miR-3678-5p, hsa-miR-1250-3p, hsa-miR-5787, hsa-miR-19b-3p, hsa-miR-6778-5p, hsa-miR-455-3p, hsa-miR-4500, hsa-miR-526b-5p, hsa-miR-6827-3p, hsa-miR-6499-3p, hsa-miR-4793-3p, hsa-miR-3664-3p, hsa-miR-7107-5p, hsa-miR-4728-5p, hsa-miR-877-3p, hsa-miR-6785-5p, hsa-miR-1296-5p, hsa-miR-6895-5p, hsa-miR-3148, hsa-miR-6515-5p, hsa-miR-4537, hsa-miR-6500-3p, hsa-miR-3658, hsa-miR-6820-3p, hsa-miR-1224-3p,
hsa-miR-4271, hsa-miR-942-5p, hsa-miR-6516-3p, hsa-miR-3151-5p, hsa-miR-665, hsa-miR-377-5p, hsa-miR-21-5p, hsa-miR-1304-5p, hsa-miR-2467-3p, hsa-miR-6883-5p, hsa-miR-762, hsa-miR-340-3p, hsa-miR-7162-3p, hsa-miR-6133, hsa-miR-30b-3p, hsa-miR-6894-5p, hsa-miR-6780a-5p, hsa-miR-192-5p, hsa-miR-6884-5p, hsa-miR-423-3p, hsa-miR-6833-3p, hsa-miR-5196-5p, hsa-miR-7977, hsa-miR-5004-5p

microRNA set: adiponectin-activated signaling pathway (GO:0033211)
